bile acid binding
Danio rerio, Gene Ontology annotations

Binding to a bile acid, a steroid carboxylic acids occurring in bile.

Identifier: GO:0032052
Parent terms: is a monocarboxylic acid binding
Child terms with annotated genes: lithocholic acid binding (1)
Aspect: molecular function
Evidence codes: IDA direct assay

Genes annotated directly (1):
- fabp10a (fatty acid binding protein 10a, liver basic): enables, IDA PMID:17670743

Further genes annotated to more specific terms (1):
- vdra (vitamin D receptor a)
